Set: leprosy
Species: Homo sapiens
Database: Harmonizome dataset DISEASES Experimental Gene-Disease Association Evidence Scores
Description: A chronic granulomatous infection caused by MYCOBACTERIUM LEPRAE. The granulomatous lesions are manifested in the skin, the mucous membranes, and the peripheral nerves. Two polar or principal types are lepromatous and tuberculoid. (Experimental Factor Ontology, EFO_0001054)
Set type: disease
Association: gene-disease associations by integrating evidence from experimental studies
Measurement: genetic association by data aggregation from genome-wide association and other genetic association studies

Genes (8):
- LACC1 (laccase domain multifunctional purine nucleosidase 1)
- SNX20 (sorting nexin 20)
- TNFSF15 (TNF superfamily member 15)
- RIPK2 (receptor interacting serine/threonine kinase 2)
- ADGB (androglobin)
- C1orf141 (chromosome 1 open reading frame 141)
- CYLD (CYLD lysine 63 deubiquitinase)
- RPS6KA4 (ribosomal protein S6 kinase A4)
